Organism: Homo sapiens
Source: ChEA3 tissue library, osteoblast
Content: genes co-expressed with the factor in samples of this tissue

Co-expressed genes (300):
DBNDD2, HHIP, SLC30A3, MSRB1, DHRS4L2, AC008914.1, AP1S2, TRIM5, TMTC2, RPE65, ENPEP, SLC12A6, NMU, CRIP1, AC133965.1, SLCO1C1, FUOM, GRPR, PDE3A, PHLDA2, CH17-13I23.3, NUDT8, HMGN1P13, ALKBH3, STK32B,
NANOS3, KIT, SIGIRR, GCAT, NOP10, PBDC1, PACSIN3, MYL12B, CCDC28B, JAG1, IL17B, PKP1, EMILIN2, TMEM191A, CFAP45, RP11-95M15.2, TBCB, TRIP4, SEL1L2, MPC1, GABRB1, C3orf70, LYVE1, RABIF, TRDN,
BLVRA, SUB1P4, TPPP3, RNASEH1, ICAM3, CA4, KRTAP20-4, RPF2P1, KHDC1L, TRAV39, PWP1, ATP2B2, HDDC2, S100A3, RBAK-RBAKDN, APOM, ERVMER34-1, PEMT, DUSP15, BTF3L4P2, MAD2L1BP, KRT7, CIB1, RPP40, PRADC1,
PAK1IP1, DYRK4, KCNQ5, TSPAN12, AP000580.1, ZNRD2, HSD17B10, AC125634.1, EAF2, TRIM36, GTF3C6, AGAP2, PIGBOS1, FGD4, NPM1P9, ETF1P3, CYP51A1P3, STX11, SPAG1, R3HCC1, FAM27B, RPL12P16, HNRNPA3P16, PREB, FH,
PDCL3, ZNF469, DNLZ, MRPL20, PYM1, HEYL, GLRX2, SERF1B, PINX1, TIMM8A, TUBBP9, RTN4IP1, LGALSL, ARL9, GBX2, GGACT, AARSD1, MDP1, ZNF830, RHEBP1, BLVRB, ADGRL3, ATRIP, RP11-632C17__A.1, RP11-727F15.14,
RP11-62C3.10, CTD-2021K4.1, POMC, CD93, CNRIP1, SEC13, RP11-492M23.2, FEN1P1, POMP, FKBP1B, ACAN, CLTB, COXFA4, SEC61B, SLC35B1, SMC1B, CHURC1-FNTB, AC006335.11, RHOC, HPF1, TMEM208, ETFA, ADRB2, ANKRD39, PSMG3,
RPS2P32, MTCP1, NTAQ1, ABC13-47656900H15.1, DTNBP1, MLF1, REM1, BOLA2, PMS2P1, SNX6P1, C11orf98, YIF1B, CHCHD4, GGCT, RBFA, ERG, VRK2, RP11-129H15.4, TIGD3, EGFEM1P, RP11-67P15.1, GZMK, EIF2B3, MYL12A, SNRPB2,
RP11-38C17.1, ZFAND2A, RPL31P61, TAFA1, SDF2L1, ATP5MC1P4, GDPD4, NDUFB2, PPIAP22, EPPK1, CDH8, PHYHIP, RIPK4, TEAD4, CTSLP1, ABRACL, CATSPER1, BAAT, KLHDC8B, GPN3, DHRS4L1, RP11-476I15.6, ARSJ, COX4I2, HSPB2-C11orf52,
ATG101, HTR1B, PET117, POLR2G, WDR53, RP11-548K12.7, COX7CP1, CTD-2290P7.1, RPL31P49, CEACAM5, EPCAM, EIPR1, RPS28P7, RPL13AP5, MARS2, CYB5R2, ZNF560, LMO2, FGFBP3, RP11-34P1.2, RPS24P8, TMEM141, TAF11, PFDN1, CT55,
XXBAC-BPG181M17.5, MSMB, ANXA6, DYNLL1, EMP3, RP3-344J20.3, GAPDHP75, PCDH20, TFPT, BTF3P4, COMMD3-BMI1, SDHAF3, TEX30, APOO, CHMP6, NDUFAF4, PDHB, HDDC3, RPS27P15, LRRN4, ZFAND2B, RP11-156G14.6, KCNMB1, RPS15AP5, RP11-112J1.1,
AFAP1L1, MYL10, STX10, MANF, AC138517.5, CHCHD6, RPSA2, MRPL36, ZNF593, DUSP12, ACAA2, STOML3, NDUFAF1, SNRPA1, LYSMD2, MTRF1L, PDCL2P2, PSMA7, COQ3, CAB39L, RPS24P7, RP11-420K14.6, LSM10, TRIM75, SCGB1D2,
ZCCHC10, YRDC, RPS15AP24, RP5-1055C14.6, SVBP, WDR49, NPM1P10, RAMAC, RPF1, ETF1P1, DEFB4B, LSM1, SLC22A10, NUP35, PUSL1, RPS27P25, RPL41P2, UFC1, RP11-229C3.4, SYCE3, ILK, MIF4GD, POLR3K, RPL22L1, RP11-158C21.2

Transcription factor: HES5 (hes family bHLH transcription factor 5)
